# glucocorticoid deficiency 2

Organism: Rattus norvegicus
Source: Alliance of Genome Resources disease annotations
Evidence codes: IEA electronic annotation

A familial glucocorticoid deficiency that has material basis in homozygous mutation in the MRAP gene, encoding melanocortin-2 receptor accessory protein, on chromosome 21q22.

Associated genes (1):
- Mrap (melanocortin 2 receptor accessory protein): implicated via orthology, IEA based on MRAP (Hsa), Mrap (Mmu)

Identifier: DOID:0061242
Synonyms: familial glucocorticoid deficiency 2; FGD2; GCCD2; MRAP-related condition
Parent terms: is a autosomal recessive disease; is a familial glucocorticoid deficiency; is a Adrenal Insufficiency
